Organism: Xenopus laevis
Source: Gene Ontology annotations
Aspect: biological process
Evidence codes: IEA electronic annotation; IMP mutant phenotype

Genes annotated directly (2):
- cyp26a1.S (cytochrome P450 family 26 subfamily A member 1 S homeolog): acts upstream of or within, IEA
- cyp26a1.L (cytochrome P450 family 26 subfamily A member 1 L homeolog): acts upstream of or within, IMP PMID:35372345; IEA | involved in, IMP PMID:35372345

GO term: retinoic acid catabolic process
The chemical reactions and pathways resulting in the breakdown of retinoic acid, one of the three components that makes up vitamin A.
Identifier: GO:0034653
Synonyms: retinoic acid breakdown; retinoic acid catabolism; retinoic acid degradation; vitamin A1 acid catabolic process
Parent terms: is a diterpenoid catabolic process; is a fat-soluble vitamin catabolic process; is a retinoic acid metabolic process; is a monocarboxylic acid catabolic process
